Organism: Homo sapiens
Source: miEAA, miRWalk GO mature

microRNAs (18):
hsa-miR-186-3p hsa-miR-103a-3p hsa-miR-92a-3p hsa-miR-1301-3p hsa-miR-186-5p hsa-miR-1229-3p hsa-miR-16-5p hsa-miR-615-3p hsa-miR-215-5p hsa-miR-128-3p hsa-miR-7-5p hsa-miR-193b-3p hsa-miR-148b-3p hsa-miR-26b-5p hsa-let-7b-5p hsa-miR-124-3p hsa-miR-192-5p hsa-miR-101-3p

microRNA set: GO0009165 nucleotide biosynthetic process
